Set: carboxylic acid biosynthetic process
Species: Homo sapiens
Database: Harmonizome dataset GO Biological Process Annotations 2025
Description: The chemical reactions and pathways resulting in the formation of carboxylic acids, any organic acid containing one or more carboxyl (-COOH) groups. (Gene Ontology, GO_0046394)
Link: http://amigo.geneontology.org/amigo/term/GO:0046394
Set type: biological process
Association: gene-biological process associations from curated gene annotations
Measurement: association by literature curation

Genes (18):
GNE, NANP, NANS, PYCARD, CARNS1, CASP1, CDO1, NLRC4, UGDH, UROS, MUSK, CYP4A22, CYP2C9, BCAT2, NAIP, BCAT1, CYP4A11, CYP2C8
